DNA (cytosine-5-)-methyltransferase activity
Homo sapiens, miEAA, miRPathDB GO Molecular function mature

microRNAs (9):
hsa-miR-148a-3p, hsa-miR-200b-3p, hsa-miR-200c-3p, hsa-miR-26a-5p, hsa-miR-29a-3p, hsa-miR-29b-3p, hsa-miR-29c-3p, hsa-miR-29c-5p, hsa-miR-369-5p
